Gene set: 18992152-table6
Species: Homo sapiens
Database: Harmonizome dataset GeneSigDB Published Gene Signatures
Study: PMID:18992152
Link: http://genesigdb.org/genesigdb/signaturedetail.jsp?signatureId=18992152-table6
Set type: PubMedID
Association: gene-PubMedID associations by PubMedID of publication reporting gene signature
Measurement: association by data aggregation

Genes (36):
ADCY3 ALOX15 ANKMY1 ATP2B1 CASK CELSR3 CHST2 CLCA2 CTSH DGKA DLK1 DNAAF11 DNAI1 EFS ERBB2 FANCA FGG GSTA3 ID4 ISL1 KIF13B KRT5 KRT7 MIPEP NKX3-1
POU4F1 PTPRZ1 RAB17 RAB40B RSPH14 SCNN1A SEMA3F SERPINA1 SLC39A8 VNN3P XYLT2
